# PMC5322275 F3

Organism: Homo sapiens
Source: Enrichr library PFOCR Pathways 2023
Set type: genes read from a pathway figure of a published paper
Resource: https://pfocr.wikipathways.org/

Genes (16):
- VAMP2 (vesicle associated membrane protein 2)
- GSK3B (glycogen synthase kinase 3 beta)
- TBX1 (T-box transcription factor 1)
- GRIA1 (glutamate ionotropic receptor AMPA type subunit 1)
- GRIA3 (glutamate ionotropic receptor AMPA type subunit 3)
- DGCR8 (DGCR8 microprocessor complex subunit)
- HIRA (histone cell cycle regulator)
- TXNRD2 (thioredoxin reductase 2)
- DLG4 (discs large MAGUK scaffold protein 4)
- MTOR (mechanistic target of rapamycin kinase)
- CAMK2G (calcium/calmodulin dependent protein kinase II gamma)
- GRIA2 (glutamate ionotropic receptor AMPA type subunit 2)
- COMT (catechol-O-methyltransferase)
- CAMK2B (calcium/calmodulin dependent protein kinase II beta)
- DLG2 (discs large MAGUK scaffold protein 2)
- BSN (bassoon presynaptic cytomatrix protein)

Study: PMC5322275
